PFOCR Pathway Figure Associations 2024
Organism: Homo sapiens
Source: Harmonizome
Sets of genes/proteins extracted from pathway figures in research publications using optical character recognition, updated for 2024

## PMC2831538__F3
Autophagy regulation in response to stress (Pathway Figure Optical Character Recognition, )
Genes: ATG12, BNIP3, EIF2A, MTOR, TSC1, TSC2

## PMC2725207__F3
Tale of two tails: Activation of DNA damage checkpoint kinase Mec1/ATR by the 9-1-1 clamp and by Dpb11/TopBP1 (Pathway Figure Optical Character Recognition, )
Genes: RFC2, RFC3, RFC4, RFC5

## PMC2863124__F1
DNA damage and replication checkpoints in various organisms (Pathway Figure Optical Character Recognition, )
Genes: ATM, CDS1, GRP

## PMC3027010__F1
Schematic review of the molecular mechanisms linking diabetes mellitus and colorectal cancer (Pathway Figure Optical Character Recognition, )
Genes: APC, GRB2, IGF1, MTOR

## PMC2975271__F9
Schematic model for regulation of mTOR pathway signaling through interaction of the p53 target Plk2 with TSC proteins (Pathway Figure Optical Character Recognition, )
Genes: MTOR, PLK2, TSC1, TSC2

## PMC3134268__F1
Schematic representation of the influence of photoperiod on deiodinase enzyme gene expression in the hypothalamus (Pathway Figure Optical Character Recognition, )
Genes: DIO2, DIO3, TSHB, TSHR

## PMC3217183__F5
Signaling components of the RAS/MAPK pathway found to harbor activating mutations in various types of nevi and melanoma (Pathway Figure Optical Character Recognition, )
Genes: BRAF, GNA11, MITF

## PMC2996105__F7
Interaction of p75NTR and TrkB signaling (Pathway Figure Optical Character Recognition, )
Genes: BAD, BAX, GAB1, GRB2, PDK1, PTEN

## PMC3059306__F1
TSC mediated signaling in the central nervous system (Pathway Figure Optical Character Recognition, )
Genes: MLST8, MTOR, RHEB, RICTOR, TSC2

## PMC2911128__F1
PI3K/Akt/mTOR signaling pathway (Pathway Figure Optical Character Recognition, )
Genes: BAD, DEPTOR, EIF4E, MDM2, MTOR, RHEB

## PMC2927527__F2
"Mens Sana In Corpore Sano": Exercise and Hypothalamic ER Stress (Pathway Figure Optical Character Recognition, )
Genes: ATF4, ATF6, EIF2A, XBP1

## PMC3193404__F1
NFKB signaling pathways initiated by TLR4, TCR, TNF receptor 1, CD40 and genotoxic stress (Pathway Figure Optical Character Recognition, )
Genes: ATM, CD40, CRIPT, TLR4, TRAF2

## PMC317204__F8
Schematic diagram illustrating a model for the antagonistic roles of Dp110 and DPTEN in Drosophila growth control (Pathway Figure Optical Character Recognition, )
Genes: IRS1, IRS2, IRS4

## PMC2874116__F2
Intrinsic pathway is deregulated in cancer (Pathway Figure Optical Character Recognition, )
Genes: BAD, BAX, EGFR

## PMC3061066__F7
Model demonstrating the possible mode of action of hSSB1 (Pathway Figure Optical Character Recognition, )
Genes: ATM, MDC1, RAD50

## PMC2885424__F7
Transcriptional Regulation of the IGF Signaling Pathway by Amino Acids and Insulin-Like Growth Factors during Myogenesis in Atlantic Salmon (Pathway Figure Optical Character Recognition, )
Genes: IGF1R, IGFBP6, IRS1, MAP4K3, MTOR

## PMC2815016__F3
Farnesol induces ER stress and activation of the unfolded protein response (Pathway Figure Optical Character Recognition, )
Genes: ATF4, ATF6, EIF2A, PDIA4, TRAF2, XBP1

## PMC3013016__F8
The molecular mechanisms employed by the Ras/MAPK pathway to regulate mTORC1 signaling (Pathway Figure Optical Character Recognition, )
Genes: EIF4E, RHEB, TSC1, TSC2

## PMC2943748__F6
SENP1 participates in the dynamic regulation of Elk-1 SUMOylation (Pathway Figure Optical Character Recognition, )
Genes: ELK1, FOS, HDAC2, SENP1

## PMC3038250__F4
PI3K/Akt and RAS/BRaf/MEK pathways are frequently altered in melanoma (Pathway Figure Optical Character Recognition, )
Genes: AKT3, BRAF, PTEN

## PMC3193487__F1
Schematic of crosstalk between TLR pathway and MHC molecules (Pathway Figure Optical Character Recognition, )
Genes: BTK, CD40, IRF3, MYD88, TLR3, TLR4

## PMC2699281__F3
Appetite for destruction: E3 ubiquitin-ligase protection in cardiac disease (Pathway Figure Optical Character Recognition, )
Genes: AGT, C3, ICAM1, VCAM1

## PMC2785127__F5
Putative targets of common changes in gene expression with single and repeated IMO stress (Pathway Figure Optical Character Recognition, )
Genes: FOS, PARG, TH

## PMC2771222__F1
Recent reports have suggested that the Hedgehog (Hh) pathway is activated in lesional psoriatic skin (; ; ; ), and that pharmacological inhibition of this pathway using cyclopamine may lead to rapid resolution of the disease (; ; ) (Pathway Figure Optical Character Recognition, )
Genes: GLI1, HHIP, SMO

## PMC3191034__F7
Postulated model for GRTH negative autocrine molecular mechanism of regulation of androgen synthesis in Leydig cells (Pathway Figure Optical Character Recognition, )
Genes: AR, HMGCR, STAR

## PMC2704867__F5
Darpp-32 and Its Truncated Variant t-Darpp Have Antagonistic Effects on Breast Cancer Cell Growth and Herceptin Resistance (Pathway Figure Optical Character Recognition, )
Genes: EGFR, PDK1, PDK2, PTEN

## PMC2844056__F5
Ingenuity pathway analysis of genes up regulated in ER+ cell in response to AA shows that the ERK/MEK pathway was significantly associated with ER+ (Pathway Figure Optical Character Recognition, )
Genes: BAD, STAT3, TRIM2

## PMC2872116__F1
Analysis of a protein interaction network in the context of the T-cell pathway (Pathway Figure Optical Character Recognition, )
Genes: FOS, JUN, LCK, MAPK12, REL

## PMC2798710__F1
New roles for Notch in tuberous sclerosis (Pathway Figure Optical Character Recognition, )
Genes: MTOR, NOTCH1, STAT3, TSC1, TSC2

## PMC2886346__F10
The pathway signaling to ERESs (Pathway Figure Optical Character Recognition, )
Genes: EGF, EGFR, MAP3K1, NF1

